Organism: Bos taurus
Source: Gene Ontology annotations
Aspect: biological process
Evidence codes: IBA biological aspect of ancestor; IDA direct assay; IEA electronic annotation; IMP mutant phenotype; ISS sequence or structural similarity

Genes annotated directly (5):
- IFNG (interferon gamma): involved in, IMP (has input TNFSF13B) PMID:22264737
- NFE2L1 (NFE2 like bZIP transcription factor 1): involved in, ISS PMID:10601325; ISS PMID:11342101
- ADCYAP1 (adenylate cyclase activating polypeptide 1): involved in, IDA PMID:23800469
- MYOD1 (myogenic differentiation 1): involved in, ISS; ISS PMID:12486129
- CRX (cone-rod homeobox): involved in, IDA (occurs in retina) PMID:18854042; IEA

Genes annotated directly: involved in, IEA; ISS (13):
TFE3 TNFRSF1A CDK9 POU1F1 TGFB1 IL10 NFE2L2 IRF1 STAT3 STAT5B HIF1A PIK3R2 IRF5

Genes annotated directly: involved in, IEA (452):
RXRB, NFKBIZ, WWOX, HOXC11, HDAC3, ST18, POU2F3, ATF2, SERPINF2, ASCL1, ELK3, MLLT10, PLAG1, ZEB2, SETX, HOXB7, ZBTB49, FOXA3, PRDM12, HOXB5, HES1, PPP1R12A, TLX2, MEOX2, NLRC5,
CCDC62, IRF9, MLXIPL, CDK8, BRD3, NODAL, NKX2-8, NKX2-6, BACH1, PAX1, E2F4, BPTF, RFXAP, NKX2-4, ELK4, GLI3, MYF5, ZFX, ATF7, NPAS4, TET3, CASZ1, NR6A1, KLF2, FOXM1,
PRKD1, HOXA10, GLI2, ETV5, CSRNP3, FOXJ1, SUPT4H1, RPRD1B, PLAGL2, DVL1, MAPK15, PRDM10, SPIB, CAMTA2, PID1, ZSCAN21, HDAC1, GPER1, FOXP3, NOTCH3, RIPK1, FOXD2, DVL2, FOSB, HOXA1,
RREB1, IRX3, CREB3, NDP, RFX6, CTR9, OGG1, MRTFA, TBL1XR1, KAT5, RAX2, E2F2, MMP12, MAFG, MYOCD, CDC5L, FOXA2, HAX1, HOXD3, GABPA, IRF7, SS18, PAX2, NKRF, SOX30,
MEOX1, DMRT2, NANOG, RNF40, EBF1, AKNA, MIXL1, APBB2, AR, HOXB1, NFYB, TBK1, HNF4A, SIX1, STING1, ZNF580, ZNF76, IL26, SIX4, TFAP2C, ARHGEF2, TRAF6, ZFP91, ETV4, ALX1,
TXK, WBP2, LITAF, NKX6-3, CSF3, ESR1, CITED2, A0AAA9SKG6, PDX1, GRHL3, RBPJL, PPP3CB, ACVRL1, ECD, UBP1, GPS2, TLR9, G3N1X6, NHLH2, SIX3, ELK1, ESRRG, PROX2, DDIT3, ELF4,
IL13, PRDM2, BRCA1, STAT6, POU2F1, OSR1, WAS, IRF8, PAX5, SOX1, GREM1, ONECUT3, TNIP2, CREB3L2, TFEC, SP1, SMARCA2, HRAS, MAFA, TFDP2, ZNF410, NR1I2, OTX1, SIRT2, PTPRN,
KMT2A, ZNF175, TLX1, FEZF1, SFPQ, NFIX, F2RL1, RUVBL2, FADD, TBX21, CCL3, FSTL3, SALL1, SIRT1, KLF6, KDM4C, MET, TAF9, YY1, AKAP8L, IGF1, DDRGK1, ZNF639, HAND1, ARX,
MAML3, RAX, HMGB2, USF1, FHOD1, EDN1, RORB, BMPR2, RPS6KA1, FGF2, PHOX2B, ZMIZ2, YWHAB, CHD8, MEF2D, LRP6, NOTCH4, RRP1B, E2F3, ZFY, RFX7, CDC73, MED13L, NOTCH2, HOXB2,
TCF15, SLC9A1, EBF4, EGLN1, EPCAM, EAF2, CAMK1, ETS1, FOXR1, NUFIP1, CREB3L4, FOXC2, FOXF2, NPAT, NR2E1, MC1R, ZNF276, MACC1, CDX2, GLMP, FOXJ2, REL, ZNF300, SMARCB1, GTF2A1,
RPS6KA4, OGT, ELF1, BCAS3, NFATC3, NR4A3, CCNT2, REPIN1, ZNF555, ATF6, HOXD10, PLPP3, ZBED4, GSX1, GBX2, EGFR, BMP5, HEYL, TAL1, MAML1, BMP6, IL5, GCM1, BARHL1, F1MNS7,
TFEB, BMAL1, SRCAP, ALX4, HCLS1, E4F1, NR3C1, APEX1, ENG, KLF14, S100A10, SIX2, IKZF3, CEBPG, TOX3, ATMIN, WNT2, DDX17, AGO2, MEIS2, E2F5, IRF6, THAP11, LDB1, CARF,
RELA, ATRX, LRP5, TAF7, TWIST1, GALR1, TFR2, RUNX2, PKD1, NKX2-1, PAX6, HDAC5, TCF12, MBTPS2, FZD5, KLF4, ATF6B, FOXO3, SREBF1, RFX5, USF2, ZNF593, RUNX1, AKT1, H2AZ1,
BARHL2, HOXD13, PRKD2, TEAD3, IER5, RBM14, MESP1, ATF5, JAK2, TLR7, DLL1, CEBPE, MITF, MAPK3, LEF1, TFCP2, RTRAF, ZNF263, GCM2, CEBPA, PHOX2A, NFIA, ELF3, NFAT5, MAF,
PTF1A, SOX9, CREBRF, PER1, NHLH1, EHF, PURB, Q09YL7, HOXA7, IRF4, PROX1, ZMIZ1, NKX2-2, FOXO1, ARNT2, SOX8, EFCAB7, ARID3A, EGR2, CHP2, WT1, SP7, XRCC6, RNF4, BMPR1B,
LHX2, TBX2, HOXA13, PHKG1, NRL, KDM1A, VEZF1, GRHL2, POU4F1, POU4F3, HCFC1, FOXF1, NCOA7, CDX4, NFYA, SVEP1, CD40, KMT2D, CEBPZ, SIX5, TBX20, HAND2, A0AAA9T7D1, CTCFL, GDF2,
MTF1, MOSPD1, HINFP, SKAP1, GALR3, PSMC3, PITX3, JAG1, ZNF613, FOS, MYCN, TMF1, HDAC2, HLTF, PAF1, LHX3, ZNF395, MSGN1, STAT2, NFIC, PLAGL1, NFKB2, HES6, E2F1, TLR3,
RNF220, ZNF212, CLOCK, MAPK7, GTF2A2, NR5A1, ISL2, FOSL2, DLX2, GLIS1, ZNF711, CEBPB, ZNF579, HOXC13, GRHL1, HIVEP1, POMC, MAML2, ZNF609, LEO1, FOXC1, ISL1, NOTCH1, MLX, SSBP3,
USF3, MAFF

Genes annotated directly: involved in, IBA; IEA (52):
GATA1, GATA2, AIRE, TET2, JUNB, NCOA2, NR1I3, LMO4, TP53BP1, MEIS1, ATOH7, HIPK2, MYBL1, NR2E3, JUP, GLIS2, SMAD3, NCOA3, HOXB4, NEUROD2, ZFPM2, CCNC, ASXL2, TP63, ABHD14B,
NFATC1, FOXH1, SOX17, NEUROG3, ASCL2, KAT2A, GATA5, SMAD2, NEUROD1, NEUROG1, EP300, NR1H4, CREBBP, PBX3, KAT2B, NRIP1, YAP1, TET1, NEUROD6, GATA6, CCNT1, GATA4, MRTFB, SOX12, MLXIP,
NCOA1, SOX21

Genes annotated directly: involved in, IBA (72):
GABPB1, LOC781679, BCLAF1, TFAP2D, THRB, EFCC1, PKNOX2, PTMS, LMO2, SOX15, BHLHE23, NR1H2, OLIG1, LPIN3, RARA, SOX7, MEIS3, NFKB1, VDR, SMARCAD1, SRY, NR1D1, LMO1, PLAC8B, RFXANK,
CRTC2, PKNOX1, ANKRD23, FHL5, TAF3, MED13, CRTC3, RXRG, TEF, MED12, HLF, BCL9, NEUROD4, SS18L1, MED25, NFATC2, MYSM1, SBNO2, ASCL3, BCL9L, LDB2, PBX1, A0A3Q1M683, THRAP3, NR1D2,
CYTL1, PTOV1, SOX11, OLIG2, PTMA, CIITA, CALCOCO1, ZIC3, SSBP4, PAXBP1, LMO3, PBX4, PCBP1, BHLHA15, E1BCL3, NEUROG2, TFAP2E, SREBF2, SOX14, GABPB2, ZFPM1, ABRA

Genes annotated directly: involved in, IEA; IBA (6):
JUND, POU2AF1, SRF, GMEB1, MEF2B, MYB

Genes annotated directly: involved in, IEA; ISS; IBA (6):
- DBP (D-box binding PAR bZIP transcription factor)
- DHX9 (DExH-box helicase 9)
- MEF2A (myocyte enhancer factor 2A)
- MEF2C (myocyte enhancer factor 2C)
- PPARG (peroxisome proliferator activated receptor gamma)
- SMARCA4 (SWI/SNF related, matrix associated, actin dependent regulator of chromatin, subfamily a, member 4)

Genes annotated directly: involved in, ISS; IBA (8):
CHUK, NPM1, AKIRIN2, CTNNB1, IKBKB, TFAP2A, TP53, GATA3

Genes annotated directly: involved in, ISS (36):
ACTR2, ACTR3, ARNT, ATF4, CDK13, CREB1, EGR1, EIF4A1, ELL3, FOXL2, GAL, HMGA2, HSF1, IKBKG, ITGB1BP1, JMJD6, MCIDAS, MICAL2, MYDGF, NFIB, NLRP3, NR4A1, NR4A2, PF4, PIK3R1,
PKP1, PSIP1, RBMXL2, RBPJ, RNF20, SPX, STAT5A, STRN3, USP16, WASL, XBP1

Genes annotated directly: involved in, ISS; IBA; IEA (5):
- JUN (Jun proto-oncogene, AP-1 transcription factor subunit)
- MYOG (myogenin)
- NR1H3 (nuclear receptor subfamily 1 group H member 3)
- PPARGC1A (PPARG coactivator 1 alpha)
- ZNF750 (zinc finger protein 750)

Genes annotated directly: involved in, ISS; IEA (19):
- CDK12 (cyclin dependent kinase 12)
- SCX (scleraxis bHLH transcription factor)
- POU4F2 (POU class 4 homeobox 2)
- MYC (MYC proto-oncogene, bHLH transcription factor)
- INHBA (inhibin subunit beta A)
- DMRT1 (doublesex and mab-3 related transcription factor 1)
- SMAD1 (SMAD family member 1)
- NME2 (NME/NM23 nucleoside diphosphate kinase 2)
- NOD2 (nucleotide binding oligomerization domain containing 2)
- SNW1 (SNW domain containing 1)
- TCF21 (transcription factor 21)
- FGF1 (fibroblast growth factor 1)
- MED1 (mediator complex subunit 1)
- ZC3H12A (zinc finger CCCH-type containing 12A)
- WNT5A (Wnt family member 5A)
- GTF2F1 (general transcription factor IIF subunit 1)
- NKX3-1 (NK3 homeobox 1)
- IL4 (interleukin 4)
- DHX36 (DEAH-box helicase 36)

Further genes annotated to more specific terms (27):
PWWP2A, TAF4B, SUPT5H, MED24, G3X796, TOX4, TAF6, MED17, SUB1, LARP7, TAF5, ZMYND8, PPP1CA, MED16, HNF1A, ELL, AFF1, BTBD18, MED4, PSMC6, KAT8, MED18, PIAS1, TAF4, PAXIP1,
MEPCE, ZNHIT1

GO term: positive regulation of transcription by RNA polymerase II
Any process that activates or increases the frequency, rate or extent of transcription from an RNA polymerase II promoter.
Identifier: GO:0045944
Synonyms: activation of transcription from RNA polymerase II promoter; positive regulation of transcription from Pol II promoter; positive regulation of transcription from RNA polymerase II promoter; stimulation of transcription from RNA polymerase II promoter; up regulation of transcription from RNA polymerase II promoter; up-regulation of transcription from RNA polymerase II promoter
Parent terms: is a regulation of transcription by RNA polymerase II; is a positive regulation of DNA-templated transcription
Regulates: positively regulates transcription by RNA polymerase II
Child terms with annotated genes: carbon catabolite activation of transcription from RNA polymerase II promoter (4); positive regulation of transcription of Notch receptor target (4); positive regulation of transcription elongation by RNA polymerase II (17); positive regulation of transcription initiation by RNA polymerase II (25); positive regulation of snRNA transcription by RNA polymerase II (3)
